Organism: Saccharomyces cerevisiae S288C
Source: Gene Ontology annotations
Aspect: biological process
Evidence codes: IMP mutant phenotype

Genes annotated directly (1):
- NTA1 (amidase): involved in, IMP PMID:7744855

Further genes annotated to more specific terms (11):
- ARD1 (peptide alpha-N-acetyltransferase complex A subunit ARD1)
- MAK10 (Mak10p)
- MAK3 (peptide alpha-N-acetyltransferase MAK3)
- MAK31 (Mak31p)
- MDM20 (Mdm20p)
- NAT1 (peptide alpha-N-acetyltransferase complex A subunit NAT1)
- NAT2 (Nat2p)
- NAT3 (peptide alpha-N-acetyltransferase complex B subunit NAT3)
- NAT5 (peptide alpha-N-acetyltransferase subunit NAT5)
- NMT1 (glycylpeptide N-tetradecanoyltransferase NMT1)
- TAE1 (N-terminal protein methyltransferase)

GO term: N-terminal protein amino acid modification
The alteration of the N-terminal amino acid residue in a protein.
Identifier: GO:0031365
Parent terms: is a protein modification process
Child terms with annotated genes: N-terminal protein amino acid acetylation (9); N-terminal protein lipidation (1); N-terminal peptidyl-proline dimethylation (1)
